abnormally decreased number of cilium in the pronephric kidney
Xenopus tropicalis, Xenbase phenotype annotations

The presence of a reduced number of cilium in the pronephric kidney.

Identifier: XPO:0131431
Synonyms: Reduced number of cilium in the pronephric kidney

Genes whose perturbation gives this phenotype (1):
- dlg5 (discs large homolog 5): morpholino injection PMID:32631816; CRISPR PMID:32631816
